Organism: Mus musculus
Source: MSigDB 2026.2.Mm, Mammalian Phenotype Ontology

Members (7):
Adora3, Mb, Nos1, Nos3, Nt5e, Timp4, Trpv1

Set: MP_ABNORMAL_CORONARY_FLOW_RATE
aberrant rate of blood flow in the blood vessels supplying the heart
Exact source: MP:0003021
